# positive regulation of calcium ion import

Organism: Gallus gallus
Source: Gene Ontology annotations
Aspect: biological process
Evidence codes: IBA biological aspect of ancestor; IEA electronic annotation

Any process that increases the rate, frequency, or extent of the directed movement of calcium ions into a cell or organelle.

Genes annotated directly (1):
- LGALS3 (galectin 3): involved in, IBA; IEA

Genes annotated directly: involved in, IEA (4):
- GCG (glucagon)
- PDGFRB (platelet derived growth factor receptor beta)
- STC1 (stanniocalcin 1)
- TRPV2 (transient receptor potential cation channel subfamily V member 2)

Identifier: GO:0090280
Parent terms: is a positive regulation of calcium ion transport; is a regulation of calcium ion import
Regulates: positively regulates calcium ion import
